aspartoacylase activity
Rattus norvegicus, Gene Ontology annotations

Catalysis of the reaction: N-acyl-L-aspartate + H2O = a fatty acid anion + L-aspartate.

Identifier: GO:0019807
Parent terms: is a hydrolase activity, acting on carbon-nitrogen (but not peptide) bonds, in linear amides
Aspect: molecular function
Evidence codes: EXP inferred from experiment; IEA electronic annotation; ISO sequence orthology; ISS sequence or structural similarity; TAS traceable author statement

Genes annotated directly (1):
- Aspa (aspartoacylase): enables, TAS PMID:12524181; EXP PMID:16935940; IEA; ISS; 1 more
